skin cancer
Danio rerio, Alliance of Genome Resources disease annotations

An integumentary system cancer located in the skin that is the uncontrolled growth of abnormal skin cells.

Identifier: DOID:4159
Synonyms: cancer of skin; cancer of the skin; CA - skin cancer; malignant neoplasm of skin; melanoma and non-melanoma skin cancer; skin cancers
Parent terms: is a integumentary system cancer; is a Skin Neoplasms
Child terms with annotated genes: skin carcinoma (35); skin melanoma (49)
Evidence codes: IEA electronic annotation

Associated genes (6):
- crkl (CRK like proto-oncogene, adaptor protein): marker via orthology, IEA based on CRKL (Hsa)
- mre11a (MRE11 homolog A, double strand break repair nuclease): implicated via orthology, IEA based on MRE11 (Sce)
- snai1a (snail family zinc finger 1a): implicated via orthology, IEA based on Snai1 (Mmu)
- snai1b (snail family zinc finger 1b): implicated via orthology, IEA based on Snai1 (Mmu)
- srsf6a (serine and arginine rich splicing factor 6a): marker via orthology, IEA based on SRSF6 (Hsa)
- srsf6b (serine and arginine rich splicing factor 6b): marker via orthology, IEA based on SRSF6 (Hsa)

Further genes annotated to more specific terms (80):
- tyr (tyrosinase)
- arhgap44a (Rho GTPase activating protein 44a)
- gstt1a (glutathione S-transferase theta 1a)
- arhgap44b (Rho GTPase activating protein 44b)
- crnkl1 (crooked neck pre-mRNA splicing factor 1)
- gstt1b (glutathione S-transferase theta 1b)
- vdrb (vitamin D receptor b)
- dre-mir-21-2 (microRNA 21-2)
- gstm.1 (glutathione S-transferase mu, tandem duplicate 1)
- ddx5 (DEAD-box helicase 5)
- cd40 (CD40 molecule, TNF receptor superfamily member 5)
- icam3 (intercellular adhesion molecule 3)
- cd28 (CD28 molecule)
- braf (B-Raf proto-oncogene, serine/threonine kinase)
- rasa1b (RAS p21 protein activator (GTPase activating protein) 1b)
- fynb (FYN proto-oncogene, Src family tyrosine kinase b)
- tp53 (tumor protein p53)
- gstm.2 (glutathione S-transferase mu tandem duplicate 2)
- cd68 (CD68 molecule)
- dnmt3bb.3 (DNA methyltransferase beta, tandem duplicate b.3)
- nlrb5 (NOD-like receptor family B, member 5)
- rpe65a (retinoid isomerohydrolase RPE65 a)
- fancd2 (FA complementation group D2)
- gli1 (GLI family zinc finger 1)
- shha (sonic hedgehog signaling molecule a)
- dnmt3ba (DNA methyltransferase 3 beta, duplicate a)
- dnmt3bb.1 (DNA methyltransferase 3 beta, tandem duplicate b.1)
- pdcd4b (programmed cell death 4b)
- rpe65c (retinoid isomerohydrolase RPE65 c)
- dnmt3bb.2 (DNA methyltransferase 3 beta, tandem duplicate b.2)
- nlrp1 (NLR family pyrin domain containing 1)
- smo (smoothened, frizzled class receptor)
- aff4 (ALF transcription elongation factor 4)
- fanca (FA complementation group A)
- brca2 (BRCA2 DNA repair associated)
- ogg1 (8-oxoguanine DNA glycosylase)
- hif1aa (hypoxia inducible factor 1 subunit alpha a)
- vdra (vitamin D receptor a)
- ret (ret proto-oncogene receptor tyrosine kinase)
- xrcc5 (X-ray repair complementing 5)
- dre-mir-21-1 (microRNA 21-1)
- stk11 (serine/threonine kinase 11)
- pdcd4a (programmed cell death 4a)
- xrcc3 (X-ray repair complementing 3)
- tert (telomerase reverse transcriptase)
- mitfb (melanocyte inducing transcription factor b)
- shhb (sonic hedgehog signaling molecule b)
- mitfa (melanocyte inducing transcription factor a)
- rpe65b (retinoid isomerohydrolase RPE65 b)
- ccl38.6 (chemokine (C-C motif) ligand 38, duplicate 6)
- ddr1 (discoidin domain receptor tyrosine kinase 1)
- cdkn2 (cyclin dependent kinase inhibitor 2)
- ccl38.1 (chemokine (C-C motif) ligand 38, duplicate 1)
- tgfbr1b (transforming growth factor, beta receptor 1 b)
- grm1a (glutamate metabotropic receptor 1a)
- stat3 (signal transducer and activator of transcription 3 (acute-phase response factor))
- ptch2 (patched 2)
- bap1 (BRCA1 associated deubiquitinase 1)
- xrcc6 (X-ray repair cross complementing 6)
- grm1b (glutamate metabotropic receptor 1b)
- cdk4 (cyclin dependent kinase 4)
- ptch1 (patched 1)
- sufu (suppressor of fused homolog (Drosophila))
- ctcf (CCCTC-binding factor (zinc finger protein))
- mmp2 (matrix metallopeptidase 2)
- pik3ca (phosphatidylinositol-4,5-bisphosphate 3-kinase, catalytic subunit alpha)
- mc1r (melanocortin 1 receptor)
- agt (angiotensinogen)
- knstrn (kinetochore localized astrin (SPAG5) binding protein)
- rasa1a (RAS p21 protein activator (GTPase activating protein) 1a)
- fyna (FYN proto-oncogene, Src family tyrosine kinase a)
- chaf1b (chromatin assembly factor 1, subunit B)
- fgfr3 (fibroblast growth factor receptor 3)
- mmp9 (matrix metallopeptidase 9)
- spa17 (sperm autoantigenic protein 17)
- oca2 (oculocutaneous albinism II)
- pot1 (protection of telomeres 1 homolog)
- eml1 (EMAP like 1)
- hif1ab (hypoxia inducible factor 1 subunit alpha b)
- tgfbr1a (transforming growth factor, beta receptor 1 a)
